# PKG2/PRKG2

Organism: Homo sapiens
Source: PTMsigDB
Category: kinase substrate sites curated by PhosphoSitePlus

Substrates and sites (9):
- PTPN6 (protein tyrosine phosphatase non-receptor type 6): S557; S556; S553
- PDGFRB (platelet derived growth factor receptor beta): S712; S254
- ERBB2 (erb-b2 receptor tyrosine kinase 2): T686
- PTS (6-pyruvoyltetrahydropterin synthase): S19
- MET (MET proto-oncogene, receptor tyrosine kinase): S985
- CTH (cystathionine gamma-lyase): S377
- NOS3 (nitric oxide synthase 3): T495; S1177; S633
- EGFR (epidermal growth factor receptor): T430; T693
- LASP1 (LIM and SH3 protein 1): S146
